Disease: hyperinsulinemic hypoglycemia, familial, 8
Species: Homo sapiens
Database: GenCC gene-disease validity submissions
Identifier: MONDO:0859362

Genes (1):
- SLC25A36 (solute carrier family 25 member 36): limited (autosomal recessive, Ambry Genetics); strong (autosomal recessive, PanelApp Australia) PMID:31036718 PMID:34576089
